Organism: Homo sapiens
Source: Harmonizome dataset GO Molecular Function Annotations 2015
Set type: molecular function

Genes (7):
RECQL4, ASCC3, ERCC3, CDC45, WRN, BLM, RECQL

Set: 3'-5' dna helicase activity
Catalysis of the unwinding of the DNA helix in the direction 3' to 5'. (Gene Ontology, GO_0043138)
Link: http://amigo.geneontology.org/amigo/term/GO:0043138
